Organism: Homo sapiens
Source: HGNC gene groups

Members (1):
- CHEK2

Gene group: Checkpoint kinase 2 family (CHEK2)
References: PMID:25404613.
Identifier: HGNC group 3543
Parent terms: subgroup of CAMK kinase families
